Organism: Candida albicans SC5314
Source: Candida Genome Database phenotype annotations

Genes whose perturbation gives this phenotype (1):
- NPR1 (serine/threonine protein kinase): null, homozygous diploid, classical genetics PMID:21278231

Phenotype: nutrient uptake: decreased (ammonium)
Parent terms: is a nutrient uptake: decreased
